Pathway: Negative regulators of insulin-like receptor signaling pathway (INS-N)
Species: Drosophila melanogaster
Database: FlyBase signaling pathways
Identifier: FBgg0000900
Parent terms: subgroup of Insulin-like receptor signaling pathway (INS)

Members (29):
wrd Pten srl Tsc1 Fmr1 dock ImpL2 slmb Pp2A-29B mir-263b Cul1 gig Sdr ush PRAS40 Mkp3 mir-276a STUB1 sgg mts trbl wdb Ptp61F Roc1a Lar
SkpA mir-305 PIP4K Ide
